# PCDHA12

Organism: Homo sapiens
Source: Harmonizome dataset Pathway Commons Protein-Protein Interactions
Set type: interacting protein
Association: protein-protein associations from low-throughput or high-throughput protein-protein interaction data
Measurement: association by data aggregation

protocadherin alpha 12. This gene is a member of the protocadherin alpha gene cluster, one of three related gene clusters tandemly linked on chromosome five that demonstrate an unusual genomic organization similar to that of B-cell and T-cell receptor gene clusters. The alpha gene cluster is composed of 15 cadherin superfamily genes related to the mouse CNR genes and consists of 13 highly similar and 2 more distantly related coding sequences. The tandem array of 15 N-terminal exons, or variable exons, are followed by downstream C-terminal exons, or constant exons, which are shared by all genes in the cluster. The large, uninterrupted N-terminal exons each encode six cadherin ectodomains while the C-terminal exons encode the cytoplasmic domain. These neural cadherin-like cell adhesion proteins are integral plasma membrane proteins that most likely play a critical role in the establishment and function of specific cell-cell connections in the brain. Alternative splicing has been observed and additional variants have been suggested but their full-length nature has yet to be determined. [provided by RefSeq, Jul 2008] (NCBI Entrez Gene Database, 56137)

Genes (15):
CRK, CSNK2A1, CSNK2A2, CSNK2B, CTNND1, CTNND2, EGFR, ERBB2, ERBB3, ERBB4, FER, FYN, ONECUT1, PTPN1, SRC

Link: http://www.ncbi.nlm.nih.gov/gene/56137
